Increased Circulating Serum Albumin Level (MP:0002965)
Mus musculus, Enrichr library KOMP2 Mouse Phenotypes 2022

Set type: genes associated with a phenotype
Resource: https://www.mousephenotype.org/

Genes (58):
Ltk, Gria1, Vps37b, Nr0b1, Cln8, Bscl2, Duox2, Kcnh6, Duoxa2, F2, Nrgn, Rab33a, Aqp3, Mcf2l, Clpp, Exoc3l2, Eif2ak2, Cldnd2, Smc6, C1d, Aqp1, Flnb, Ubl4b, Ndfip2, Itsn1,
Fgf2, Ebf1, Ift43, Slc15a3, Esr2, Fgf20, Ibtk, Lancl3, Bloc1s6, Atg7, Dmd, Eftud2, Dpp9, Rras, Lepr, Senp3, Cyp19a1, Gstm5, Sst, Sirt4, Acp6, Dcun1d5, Pitpnc1, Rexo2, Zc3h4,
Cntfr, Cidea, Arhgef2, Trip13, Aim2, Gfi1b, Ubac1, Mipep
